spinocerebellar ataxia with epilepsy
Homo sapiens, GenCC gene-disease validity submissions

Identifier: MONDO:0016809

Genes (1):
- POLG (DNA polymerase gamma, catalytic subunit): supportive (autosomal recessive, Orphanet) PMID:15824347
